# larynx connective tissue

Organism: Mus musculus
Source: Alliance of Genome Resources curated wild-type expression
Aspect: anatomical structure

Genes expressed here (1):
- Axl (AXL receptor tyrosine kinase): (TS28, knock-in reporter)

Further genes annotated to more specific terms (38):
Grk5 Adgrg1 Ccn2 Sstr1 Krt8 Tuft1 Fbn2 Hook2 Sox9 Lats2 Ppm1g Plekha4 Cspg4 Osbpl3 Klf5 Rarg Atf7ip Fgfr2 Fbn1 Cyp26b1 Atp1b1 Enpp2 Efemp2 Cacng4 Ceacam1
Sox8 Satb2 Irx1 Gabbr1 Zc3h18 Gprc5a Col2a1 Chst3 Pdlim1 Fbln2 Mrc2 Irx2 Cds1

Identifier: EMAPA:35471
Parent terms: is a respiratory system connective tissue; part of larynx
Child terms with annotated genes: laryngeal cartilage (38)
